Gene list: PMC2719801__F3
Species: Homo sapiens
Database: Harmonizome dataset PFOCR Pathway Figure Associations 2024
Description: Gene Expression in Skeletal Muscle Biopsies from People with Type 2 Diabetes and Relatives: Differential Regulation of Insulin Signaling Pathways (Pathway Figure Optical Character Recognition, )
Study: PMC2719801
Link: https://pfocr.wikipathways.org/figures/PMC2719801__F3.html
Set type: pathway
Association: protein-pathway associations extracted from figures in published literature
Measurement: association by literature curation

Genes (18):
PIK3C3, PIK3CA, MAP4K3, SORBS1, GAB1, TBC1D4, PIK3R3, RPS6KB1, RHOQ, SOS2, MAP3K7, MAP3K2, MAPK8, INSR, SLC2A4, PRKAA2, PIK3CB, PTPN11
